Organism: Mus musculus
Source: Rat Genome Database disease ontology annotations
Further genes annotated only to more specific terms: 581
Evidence codes: IMP mutant phenotype; ISO sequence orthology

Genes annotated directly (24):
- Tgfbr1 (transforming growth factor, beta receptor I): ISO from ClinVar PMID:10025408
- Acta2 (actin alpha 2, smooth muscle, aorta): ISO from ClinVar PMID:19409525
- Mmp2 (matrix metallopeptidase 2): ISO from CTD PMID:15545515
- Col5a2 (collagen, type V, alpha 2): ISO from ClinVar PMID:25741868
- Slc2a10 (solute carrier family 2 (facilitated glucose transporter), member 10): ISO from ClinVar PMID:16550171
- Efemp2 (epidermal growth factor-containing fibulin-like extracellular matrix protein 2): ISO from ClinVar PMID:22440127
- F8 (coagulation factor VIII): ISO from ClinVar PMID:10691849
- Smad4 (SMAD family member 4): ISO PMID:25931195
- Bgn (biglycan): ISO from ClinVar PMID:25741868
- Smad6 (SMAD family member 6): ISO from ClinVar PMID:25741868
- Rbp4 (retinol binding protein 4, plasma): exacerbates, IMP PMID:25875385
- Fbn1 (fibrillin 1): ISO from ClinVar PMID:10533071
- Mmp9 (matrix metallopeptidase 9): ISO from CTD PMID:15545515
- Tgfb2 (transforming growth factor, beta 2): ISO from ClinVar
- Mylk (myosin, light polypeptide kinase): ISO from ClinVar
- Myh11 (myosin, heavy polypeptide 11, smooth muscle): ISO from ClinVar PMID:24033266
- Fbn2 (fibrillin 2): ISO from ClinVar
- Smad3 (SMAD family member 3): ISO from ClinVar PMID:16199547
- Lamc1 (laminin, gamma 1): ISO from CTD PMID:25101153
- Col3a1 (collagen, type III, alpha 1): ISO from ClinVar PMID:10706896
- Vcam1 (vascular cell adhesion molecule 1): ISO PMID:17873024
- Cat (catalase): ISO from CTD PMID:25101153
- Sod2 (superoxide dismutase 2, mitochondrial): ISO from CTD PMID:25101153
- Sod1 (superoxide dismutase 1, soluble): ISO from CTD PMID:25101153

Disease: aortic disease
An artery disease that is characterized by degeneration of the cells composing the aortic wall.
Identifier: DOID:520
Synonyms: aortic diseases; aortic disorder; Aortopathy; disorder of the aorta; Familial Aortopathy
Parent terms: is a artery disease
Child terms with annotated genes: aortic dissection (29); aortic atherosclerosis (14); Marfan syndrome (98); aortic aneurysm (149); aortic valve disease (345); Aortic Arch Syndromes (9); Overriding Aorta (73); Singleton Merten Syndrome (2); Aortic Injuries (2)
